GGA1
Homo sapiens, miEAA, miRTarBase mature

microRNAs (15):
- hsa-miR-136-5p
- hsa-miR-1913
- hsa-miR-210-5p
- hsa-miR-3127-3p
- hsa-miR-3183
- hsa-miR-320a-3p
- hsa-miR-324-3p
- hsa-miR-3667-3p
- hsa-miR-4723-3p
- hsa-miR-4749-3p
- hsa-miR-6756-3p
- hsa-miR-6769b-3p
- hsa-miR-6780a-3p
- hsa-miR-6881-3p
- hsa-miR-7111-3p
